Transcription factor: ZNF653 (zinc finger protein 653)
Species: Homo sapiens
Database: ChEA3 tissue library, brain
Content: genes co-expressed with the factor in samples of this tissue

Co-expressed genes (300):
KRT74, TRAV13-1, MTHFD2P5, LL22NC03-22A12.9, OR10J1, TRMT112P3, MMP26, FKBP8, RTP2, OR7E105P, CYCSP35, RPS17P13, CTIF, BTBD2, TLE5, NRXN2, GRK2, KLC2, TMEM240, EEF1A2, LRRC4B, LMTK3, SCAF1, BRSK1, SBF1,
ATN1, PPFIA3, SLC25A22, PIP5K1C, MAPK8IP1, USF2, MAPK8IP3, CACNG7, CLSTN3, PDZD4, MAPRE3, SEPTIN5, PPP2R5B, GDI1, DLG4, CLPTM1, HCN2, CEP170B, DIRAS1, NYAP1, GRINA, RUSC2, TMEM151B, ACAP3, NKX2-2,
ABHD8, KIFC2, ABCA3, GNB1, STMN3, SLC22A17, MAPK8IP2, REEP2, AC003682.17, ATP1A3, AJM1, SCAMP5, KCNC3, SCNN1D, PRR36, EVI5L, SLC8A2, CAMTA2, LINC02694, RAB11FIP3, ATXN7L3, MTSS2, CRTC1, MAP3K10, SV2A,
PSD, IQSEC3, DAB2IP, ARHGEF25, ADGRL1, MINK1, SCRT1, CIC, FAM219A, DEAF1, KIF1A, TMEM259, TAOK2, AP2A1, DUSP8, MTCYBP7, FAM131B, CLSTN1, SNCB, CASKIN1, DNAJC5, AGAP3, ADGRB2, CLIP2, PRKACA,
PPP1R9B, PNPLA6, DGKZ, SPOCK2, GSK3A, NAPA, NLGN2, TMEM59L, SPTBN2, ASPNAT, DNAJB2, TNK2, KNDC1, JPH3, SNN, HK1, DNM1, GPR162, GIT1, GABRD, INTS1, WBP2, TOM1L2, SH3GLB2, APBB1,
ARHGDIA, GNAS, IRF2BP1, ADAM11, PANX2, RP5-1187M17.10, JPH4, ATP13A2, SEZ6L2, HDAC5, TESK1, STX1B, PPP1R12C, FAIM2, PALM, PLEKHM2, GGT7, FBXO41, RAB3A, GEMIN2P2, RUSF1, MGAT3, CNTNAP1, ATP1A1, RUNDC3A,
PRRT2, ARF3, ABTB1, UBALD1, CLIP3, SYNGR1, GNAO1, FBXL19, CDH22, PHYHIP, NISCH, DMTN, GOLGA7B, CALM3, ARHGAP23, THRA, AC255361.1, L1CAM, FBXL16, SYT7, ZNF358, SHANK1, PRKAR1B, PKD1, APLP1,
UNC5A, TOLLIP, PITPNM1, NUCB1, ITPK1, CPLX2, ENTPD6, PRRT1, BEGAIN, PRRC2A, CBX7, KCNQ2, SYN1, ZC3H7B, DGCR2, SAMD14, PRKCG, HRH3, DVL1, TUBB4A, HPCAL1, AP2M1, ANAPC2, TNFSF12, MAST1,
CSDC2, DLGAP3, SLC17A7, KCNC1, CAPN1, HR, NPDC1, IGSF8, PTPA, KLHDC3, B3GAT1, BRSK2, SNRNP70, APC2, KCNJ9, PACSIN1, NCS1, MEGF8, CADM4, IQSEC2, DCTN1, HID1, NCDN, NDRG4, MAPT,
PSAP, IQSEC1, ENO2, ARHGEF2, MEF2D, CEND1, TTBK1, CPLX1, KCNAB2, HDAC10, TMCC2, ATP6V1G2, B4GAT1, CDK5R2, SLC6A17, ADORA1, SCN1B, CADM3, ACTR1B, PDXP, ATP6V0E2, TNPO2, TMEM132A, RPS6KA4, SREBF2,
ASPHD1, YPEL3, SNPH, RHBDL1, CARMIL2, CRHR1, NFIX, GRIK5, MCF2L, MAPK3, SHISA7, ABLIM3, CAMK2B, SLC12A5, RELL2, RIMS4, SLC6A7, TMEM63C, KCTD2, KMT2D, ATP2A2, CAMK2N2, PRR12, ZMIZ2, LYNX1,
NEURL1, C14orf132, BSG, CAMKK2, KIF3C, ROGDI, NBL1, STXBP1, MGAT5B, PLCH2, ATP6AP1, NRGN, SKI, ADAP1, SRCIN1, SEPTIN3, FBXO44, CTXN1, SYP, RNF112, NEURL4, PLPPR2, MAZ, TEF, ELFN2
